Dysautonomia like disorder
Homo sapiens, Enrichr library Rare Diseases GeneRIF Gene Lists

Set type: genes associated with a disease
Resource: https://www.ncbi.nlm.nih.gov/gene/about-generif

Genes (17):
AMBRA1, APP, CLU, CNTNAP2, ELP3, MAPT, NES, PACRG, PMM2, PRKN, PRNP, RAB29, SNCA, SNCAIP, SUMO1, TECPR2, TPPP
